# regulation of cartilage development (GO:0061035)

Organism: Danio rerio
Source: FishEnrichr library GO Biological Process 2018
Set type: genes annotated to a Gene Ontology biological process

Genes (13):
- sox32 (SRY-box transcription factor 32)
- esrra (estrogen related receptor alpha)
- irx5a (iroquois homeobox 5a)
- irx7 (iroquois homeobox 7)
- tgfb3 (transforming growth factor, beta 3)
- pthlha (parathyroid hormone-like hormone a)
- s1pr2 (sphingosine-1-phosphate receptor 2)
- rbms3 (RNA binding motif, single stranded interacting protein)
- rnf2 (ring finger protein 2)
- spns2 (SPNS lysolipid transporter 2, sphingosine-1-phosphate)
- tapt1b (transmembrane anterior posterior transformation 1b)
- pthlhb (parathyroid hormone-like hormone b)
- shha (sonic hedgehog signaling molecule a)
